Disease: hypotrichosis 13
Species: Mus musculus
Database: Alliance of Genome Resources disease annotations
Description: A hypotrichosis that has material basis in a autosomal dominant mutation of the KRT71 gene on chromosome 12q13.13.
Identifier: DOID:0110710
Synonyms: HYPT13
Parent terms: is a autosomal dominant disease; is a hypotrichosis
Evidence codes: IEA electronic annotation; TAS traceable author statement

Associated genes (1):
- Krt71 (keratin 71): implicated via orthology, IEA based on KRT71 (Hsa) | implicated, TAS (Krt71<Ca-19J>)
